# multi-eIF complex

Organism: Mus musculus
Source: Gene Ontology annotations
Aspect: cellular component
Evidence codes: IEA electronic annotation; ISO sequence orthology

A multifactor complex composed of multiple translation initiation factors and the initiatior tRNAiMet, which is ready to bind to the small (40S) ribosome to form the 43S preinitiation complex. In S. cerevisiae, this complex is composed of eIF1, eIF2, eIF3, and eIF5.

Genes annotated directly (2):
- Eif1 (eukaryotic translation initiation factor 1): part of, IEA; ISO
- Eif1ax (eukaryotic translation initiation factor 1A, X-linked): part of, ISO

Identifier: GO:0043614
Synonyms: multifactor translation initiation factor (eIF) complex
Parent terms: is a ribonucleoprotein complex; part of cytoplasm
